Zfp57 (zinc finger protein 57)
Mus musculus, TransmiR v3, ChIP-seq

Level 1: binding at a predicted promoter (86):
mmu-mir-3077 mmu-mir-5618 mmu-mir-5123 mmu-mir-6964 mmu-mir-7085 mmu-mir-6939 mmu-mir-6948 mmu-mir-8108 mmu-mir-3074-2 mmu-mir-1199 mmu-mir-7079 mmu-mir-434 mmu-mir-12206 mmu-mir-101c mmu-mir-7663 mmu-mir-551b mmu-mir-7017 mmu-mir-5621 mmu-mir-7650 mmu-mir-7672 mmu-mir-6981 mmu-mir-1930 mmu-mir-1970b mmu-mir-7678 mmu-mir-7214
mmu-mir-12192 mmu-mir-7042 mmu-mir-10a mmu-mir-7064 mmu-mir-330 mmu-mir-7240 mmu-mir-3971 mmu-mir-8102 mmu-mir-690 mmu-mir-688 mmu-mir-219b mmu-mir-7117 mmu-mir-1249 mmu-mir-7649 mmu-mir-6936 mmu-mir-8117 mmu-mir-6236 mmu-mir-7235 mmu-mir-7218 mmu-mir-432 mmu-mir-7008 mmu-mir-5624 mmu-mir-6980 mmu-mir-7070 mmu-mir-3069
mmu-mir-7089 mmu-mir-7236 mmu-mir-7048 mmu-mir-26a-1 mmu-mir-7217 mmu-mir-1b mmu-mir-7018 mmu-mir-9b-1 mmu-mir-6929 mmu-mir-742 mmu-mir-5099 mmu-mir-5710 mmu-mir-6993 mmu-mir-136 mmu-mir-7004 mmu-mir-7087 mmu-mir-1905 mmu-mir-193a mmu-mir-7019 mmu-mir-7239 mmu-mir-5046 mmu-mir-705 mmu-mir-675 mmu-mir-1962 mmu-mir-32
mmu-mir-21b mmu-let-7j mmu-mir-5620 mmu-mir-3471-1 mmu-mir-3084-2 mmu-mir-3081 mmu-mir-1231 mmu-mir-883a mmu-mir-483 mmu-mir-6391 mmu-mir-5126

Level 2: binding at a promoter supported by high-throughput data (29):
mmu-mir-8107, mmu-mir-7080, mmu-mir-491, mmu-mir-3099, mmu-mir-6958, mmu-mir-6967-2, mmu-mir-7068, mmu-mir-7056, mmu-mir-375, mmu-mir-7081, mmu-mir-7024, mmu-mir-335, mmu-mir-9-1, mmu-mir-8095, mmu-mir-7666, mmu-mir-6897, mmu-mir-7675, mmu-mir-7225, mmu-mir-3093, mmu-mir-3967, mmu-mir-761, mmu-mir-1981, mmu-mir-7243, mmu-mir-6967-1, mmu-mir-6907,
mmu-mir-7026, mmu-mir-6392, mmu-mir-3094, mmu-mir-6901
